# JAK inhibitor 20a

Organism: Homo sapiens
Source: Probes & Drugs

Targets (4):
- JAK3 (Janus kinase 3): inhibitor; biochemical pActivity 6.94
- JAK1 (Janus kinase 1): inhibitor; biochemical pActivity 8.47
- JAK2 (Janus kinase 2): inhibitor; biochemical pActivity 7.53
- TYK2 (tyrosine kinase 2): inhibitor; biochemical pActivity 7.13
